# CREBL2 (cAMP responsive element binding protein like 2)

Organism: Homo sapiens
Source: ChEA3 tissue library, all tissues
Content: genes co-expressed with the factor in samples of this tissue

Co-expressed genes (300):
TEX261, GNS, TRPV4, LIPA, CTSZ, LSM6P2, PSAP, AC112497.1, FPR3, SIRPA, PCBD2, CSF1R, SLAMF8, MRC1, LAMP1, C1QC, KCTD12, IL13RA1, GM2A, CLEC10A, CD68, MAN2B1, C1QTNF7, SLC15A3, MGAT1,
PITPNM1, EMILIN2, CTSB, MMP12, ASAH1, EPB41L3, CD4, CREG1, CYBB, CIAPIN1P, PLEKHO2, NFRKB, HSPA12A, HEXB, NPL, ACP5, SLCO2B1, ADA2, CMKLR1, GPNMB, TBC1D2B, CD163, TMEM127, ATP6V1B2, CTSH,
CCL17, LMO1, CD1A, PLA2G7, TDP2, CCR1, GSN, UBL3, ARHGAP31, KCNK13, C1QB, KCNQ1, ITGAM, ITM2B, PTPRJ, EFCAB14, IFI30, FCGRT, NPC2, SCPEP1, EFR3A, SNX10, RUFY4, CYP27A1, TREM2,
MS4A7, ABR, CCR5, MAFB, CTSS, CAPG, GSAP, CD14, LDB2, MSR1, RAPGEF1, PICALM, LHFPL2, TGOLN2, ARHGEF11, HIPK3, CTSL, GRN, CD86, ABHD2, IL10RA, C3AR1, AMOTL2, TMBIM1, FNIP2,
FGL2, CTSD, VSIG4, PARM1, RAB20, C1QA, RHOQ, TPP1, CD1B, MAP3K2, RGL1, UTP14C, MFSD6, GOLGA8CP, NR1D2, TNS3, MARF1, ADAP2, SUSD6, BICD2, FURIN, TK2, OGFRL1, RP11-673D15.7, OBSCN-AS1,
LILRB4, SLC46A3, CTAGE8, KIAA0930, USP12, SQOR, SAMHD1, IFNGR2, HLA-DRB1, SLC36A1, CD84, H6PD, RASSF4, ARAP1, TPCN1, SIGLEC1, PLEKHM2, SLC37A2, CYFIP1, TMEM59, MS4A6A, CD209, CXCL16, SCP2, ANXA11,
TFEC, NAGA, CD81, NCF2, STAB1, ARHGEF10L, ATP6AP2, DTX3L, CPE, GDPD5, APOE, CDC50A, TMEM176B, YPEL2, RYBP, GASK1B, LACC1, RAB7B, TLR4, PLXDC2, PPM1M, PI4K2A, WDFY4, CHMP4B, ITGAV,
NPR1, PIK3R5, SLC27A3, MS4A4A, GAS7, IGSF6, TFE3, CAPS2, RAP1A, ABCA5, GAA, FLVCR2, EPS15, ISY1-RAB43, LRP1, MERTK, MBD2, LACTB, TNFRSF14, SCARB2, NR1H3, ALOX15, PRKCD, WDR81, EPHX1,
RNF13, ELL2, MPEG1, MFSD1, PIK3C2A, HLA-DMB, TM9SF3, CAST, TPRG1L, PKD2L1, PNPLA6, ZNF107, PILRA, LGMN, RNF11, CD63, LY96, SLC8A1, SOAT1, NUCB1, MINK1, FUCA1, ADGRE4P, ZBTB4, UBE2Z,
GNAI2, GCH1, CD99L2, TMT1A, RXRA, ITGAX, TNFSF12, ILRUN, ACSL1, LILRB1, TUT4, SYK, HCK, SOX14, RNF19B, IQGAP1, SIGLEC9, TLN1, FAM20C, TACC1, ANKH, RAB5B, STK40, MVP, PLEKHB2,
M6PR, ADAMDEC1, ALCAM, RP1-121G13.3, PCGF5, RAB7A, BCL2L2, UNC93B1, MBOAT4, NPTN, RAB31, SNX9, DSCAM, NCOA1, MYO9B, PER3, SPRYD3, MAOA, HMOX1, CYBRD1, OSBP, CHST11, STAT6, NFE2L2, PDXK,
KLF13, CYP1B1, JOSD1, TOM1, ALDH2, MAN1A1, NCKAP1L, KCNG3, FTL, GRAMD4, TLR8, FCER1G, RNF145, TMEM37, KDM7A, EPAS1, DMXL2, USF2, DNAJC5, APOL6, N4BP1, PCDHGA10, IGF2R, VAMP3, TNIP1
